Organism: Homo sapiens
Source: ChEA3 tissue library, breast
Content: genes co-expressed with the factor in samples of this tissue

Co-expressed genes (300):
BCAS3, PRMT6, PSMD6, TRIM37, ADRA2C, PPM1D, HIPK1, SULF2, RPS6KB1, FBP1, SMARCD2, HEATR6, USP32, ZNRF1, APPBP2, NCOA3, NRCAM, FAM120AOS, THOC7, DCLRE1B, RNF223, CACNG4, KRT18, TUBD1, BCAS2,
ISOC1, DNPEP, TLK2, ADAMTS19, CXXC5, ZNF687, TDH, BRIP1, OSR2, CSDE1, AP4B1, KRT8, DYNLL2, MYO5C, CERS2, SYTL2, MAZ, UGDH, CEP15, SPTSSB, HCN2, PFDN4, CBFA2T3, FOXA1, FTSJ3,
HMGN1, DSCAM, NELFCD, NRAS, SEMA4C, FREM2, SYTL5, RXRA, TBC1D30, KLHL36, GFRA1, MREG, SPPL2A, RAD51C, CUX1, ZNF512B, PLCG1, CCDC170, AKT1, TMEM64, B3GALNT1, ATP9A, NMD3, NOC2LP1, ADCY1,
NPEPL1, SIKE1, ASCL2, EMP2, PRRT3, ZNF217, SLC9A2, CELSR2, H3-3B, NECAB1, CLDN9, IL17D, UPK2, CDC50B, ZNF48, G6PD, E2F6, KRT80, HENMT1, DDX43, LPCAT1, ENSA, ZSWIM5, AC240274.1, AP1S1,
GNA14, MSX2, EEF1A2, PIAS3, PSPC1, DBNDD1, BOLA1, INTS2, LLGL2, GABPB1, RMND5B, PPP4C, TSEN54, PCDHA6, AP4E1, TRPM7, NRBP1, MOAP1, CENPB, ULK1, PCDHA7, BMP7, GRHL2, WWOX, KIF22,
DHX40, ZNF572, CHMP1A, SMIM14, PI4KB, STARD10, TOP2B, SKA2, GID8, VAPB, PIEZO1, MCRS1, DDX23, GNB2, TPTE, U2AF1, CHD6, SLC25A24, CDH1, METRNL, TACO1, CCDC83, NR2F2, LARGE1, DCAF7,
PCDHA11, PARD6B, RAB15, SUMO3, SULT2B1, SETDB1, THEM6, ABAT, UBFD1, EEIG1, RHOBTB3, TPD52L1, MED13, SKIC8, RNF139, BOD1, GREB1, ZMYND11, NHP2, TMEM150C, TUBA5P, ATMIN, RP11-382A20.3, VTI1B, TFAP2C,
CYB561D1, SLC7A2, GTF2IP4, CACNA1H, PRPF6, GATA3, ZNF75D, IPO4, LSM14B, LRRC37A16P, ESRP2, TARBP2, IRS1, DPP3, APH1A, ZDHHC12, SYT10, PRICKLE2, SHROOM2, ZNF629, FLYWCH2, H2BC20P, ALDH5A1, LEO1, GRB2,
SUPT4H1, CCDC85C, LYPD1, CYB561, UCK1, RTL8B, GTF3C1, NUDT16L1, SH3BP5, TRAFD1, ANXA9, ZDHHC20, CTCF, DRC4, ATXN7, SPATA2L, GPR27, RP11-386M24.5, VHL, DTNA, GPER1, TRIM33, NRARP, PRSS29P, LXN,
DHX38, SPOPL, STX16, BAMBI, ALG1L1P, SMG8, NBPF1, TCF25, RET, IREB2, DCPH1, TM7SF2, SPATA2, HSPD1P11, ABCA2, TDG, TMEM164, PPM1H, SAPCD2, AP1M2, CLTC, CASTOR3P, VSIG10, TBL1X, GSE1,
EPB41L5, TCHH, TBK1, ZNF786, MCM7, MTMR4, SF3B3, DYNC2I2, EPHA7, RAB22A, TERF2IP, PKIB, PSMD4, LMBR1, PSMC5, ARPP19, ZMYND8, COIL, PPP2R2C, EIF4B, ATXN7L3B, LYSET, CDC42BPB, IST1, FLVCR2,
TSPYL1, CNNM3, LDOC1, MRPL9, ZBTB42, TYW2, TRIQK, TOP1, DDX42, RPS17, CDYL2, RAE1, WDR45BP1, SLC37A1, TSPYL5, TRMT2B, FIS1, PACS2, AK7, MPG, HSPB1, GPD1L, KRT18P28, MAPK6, GPHRB

Transcription factor: TBX2 (T-box transcription factor 2)
